# negative regulation of lysosome organization

Organism: Rattus norvegicus
Source: Gene Ontology annotations
Aspect: biological process
Evidence codes: IEA electronic annotation; IMP mutant phenotype; ISO sequence orthology; ISS sequence or structural similarity

Any process that stops, prevents or reduces the frequency, rate or extent of lysosome organization.

Genes annotated directly (4):
- Becn1 (beclin 1): involved in, IMP PMID:25561470
- Flcn (folliculin): involved in, IEA; ISO
- Fnip1 (folliculin interacting protein 1): involved in, IEA; ISO
- Mtor (mechanistic target of rapamycin kinase): involved in, ISS; ISO

Identifier: GO:1905672
Synonyms: down regulation of lysosome organisation; down regulation of lysosome organization; down-regulation of lysosome organisation; down-regulation of lysosome organization; downregulation of lysosome organisation; downregulation of lysosome organization
Parent terms: is a negative regulation of organelle organization; is a regulation of lysosome organization
Regulates: negatively regulates lysosome organization
